Organism: Mus musculus
Source: Alliance of Genome Resources disease annotations
Evidence codes: TAS traceable author statement

Associated genes (1):
- Npnt (nephronectin): implicated, TAS (Npnt<em1Zhwe>) PMID:34049960

Disease: bilateral renal aplasia
A renal agenesis that is characterized by the absence of both kidneys at birth.
Identifier: DOID:0080200
Parent terms: is a renal agenesis
